Factor: Dlx1 (distal-less homeobox 1)
Species: Mus musculus
Database: ChIP-Atlas target genes
Method: ChIP-seq peaks within 1 kb of the transcription start site, averaged over public experiments; at most 1,000 genes are listed

Genes ranked by mean peak score (7):
Asmt, Oasl1, Dux, Spata31e2, Zfp869, Ifnz, Ntrk2
